Phenotype: Hypermyelinated retinal nerve fibers
Species: Homo sapiens
Database: Human Phenotype Ontology gene annotations
Description: Myelinated retinal nerve fiber (MRNF) layer is a rare and mostly benign congenital anomaly in which the retinal nerve fibers anterior to the lamina cribrosa have a myelin sheath.
Identifier: HP:0007922
Synonyms: Hypermyelinated retinal nerve fibres; MRNF; Retinal striation
Parent terms: is a Abnormal myelination; is a Abnormal retinal nerve fiber layer morphology; is a Macular dots

Genes with this phenotype in their diseases (3):
- CYP27A1 (cytochrome P450 family 27 subfamily A member 1): Cerebrotendinous xanthomatosis (ORPHA:909, occasional)
- PDGFRB (platelet derived growth factor receptor beta): acroosteolysis-keloid-like lesions-premature aging syndrome (OMIM:601812, 1/4)
- SACS (sacsin molecular chaperone): Autosomal recessive spastic ataxia of Charlevoix-Saguenay (ORPHA:98, frequent); Charlevoix-Saguenay spastic ataxia (OMIM:270550, 2/18)
